Organism: Caenorhabditis elegans
Source: TargetScan Worm 6.2
Method: predicted from conserved seed matches in 3' UTRs; 8mer sites are usually the strongest, then 7mer-m8 and 7mer-A1

Predicted targets with a conserved site (61):
egl-30, ceh-14, Y47G6A.15, Y42H9AR.1, alh-8, unc-105, F33D4.6, fkb-2, tin-13, nish-1, dyci-1, W06A7.4, F38E9.1, hpk-1, lin-41, csnk-1, C34E11.2, cdc-48.1, tag-97, ZK858.6, zipt-17, amx-3, csq-1, nlp-40, F08B1.3,
arrd-6, rpl-15, F18E9.3, zipt-13, ttr-28, frm-3, rbc-1, kcc-1, unc-96, mlc-1, egl-18, transketolase, clc-5, agef-1, Y43H11AL.1, glrx-22, dig-1, F36D4.5, ran-1, Y50E8A.1, C44C10.9, apg-1, wac-1.2, T28B11.1, msi-1,
nlp-46, K07F5.15, rfip-1, sem-4, rps-11, mcp-1, egl-1, ncl-1, golg-5, mca-3, cuc-1

microRNA family (representative): cel-miR-1829a-3p
